# ribosome biogenesis

Organism: Macaca mulatta
Source: Gene Ontology annotations
Aspect: biological process
Evidence codes: IBA biological aspect of ancestor; IEA electronic annotation

A cellular process that results in the biosynthesis of constituent macromolecules, assembly, and arrangement of constituent parts of ribosome subunits; includes transport to the sites of protein synthesis.

Genes annotated directly (3):
- CUL4A (cullin 4A): involved in, IEA; IBA
- CUL4B (cullin 4B): involved in, IEA; IBA
- URB2 (URB2 ribosome biogenesis homolog): involved in, IBA

Genes annotated directly: involved in, IEA (34):
A0A1D5QLL8 BMS1 BOP1 DDX47 DHX37 F6SX23 F7DC82 F7DZT6 F7EK10 F7GMK6 GAR1 GCN1 GLUL GTPBP10 IMP3 KRR1 MTG2 NOC4L NOP10 NPM1 PES1 RCL1 RPL7A RPLP0 RPS28
RRP7A RRS1 SBDS SNU13 TSR1 WDR12 WDR75 XPO1 ZNF658

Genes annotated directly: involved in, IBA; IEA (5):
GRWD1, NVL, NAF1, RBIS, DDX31

Further genes annotated to more specific terms (250):
RPS19BP1, WDR55, PIN4, DDX24, UTP6, NOP58, RRP36, DDX28, MYEF2, IMP4, F6UCW2, RPS16, CINP, RPF1, DDX27, PIH1D1, UTP25, MPV17L2, POP1, MYG1, PPAN, DROSHA, DHX29, LOC712267, ERI2,
WDR74, NOP56, RPUSD4, EXOSC9, NIP7, EMG1, EXOSC4, FTSJ3, NOL7, LOC701554, DDX51, A0A1D5QQN2, RPL35A, DIS3, NAT10, C1D, PIH1D2, RPUSD2, EIF5, FBL, A0A5F7ZYM5, RPSA, LOC711318, RPS7, TMA16,
ZNF574, UTP15, YBEY, DDX55, MRM1, RPS27L, DCAF13, DDX3X, ZNF622, LYAR, AK6, A0A1D5Q151, RPF2, SART1, RBM34, MDN1, EXOSC10, DKC1, UTP18, SRFBP1, WDR18, MPHOSPH6, WDR43, EIF5B, DDX52,
KRI1, ALG9, NOL11, A0A1D5RGU8, A0A5F7ZBM1, LTO1, EXOSC7, MALSU1, RPL5, TSR2, EIF6, RPUSD3, LOC114669857, NHP2, RPS9, RPL7L1, RCC1L, LOC698741, NOL9, NOL8, RPS13, TFB1M, SURF6, NOP14, NOL10,
WDR46, BRIX1, RRP9, RPL35, F7HLL9, NOM1, UTP11, A0A5F8AR04, A0A1D5QKR8, MRM3, GTPBP8, TFB2M, NUP88, NMD3, AATF, A0A1D5QAL8, MRM2, EXOSC8, UTP20, RPP40, RPS27, NSA2, LAS1L, RPS4X, ZNHIT6,
RSL24D1, UTP23, PRKDC, LTV1, RRP15, RPUSD1, NOP53, A0A5F7ZPG1, AIRIM, RPS14, MTREX, RBFA, XRCC5, F7HDW5, MTERF3, NUP160, A0A5F8ACZ9, SDE2, ESF1, UTP4, RIOK3, HEATR3, HEATR1, EBNA1BP2, NOP9,
PDCD2, RRP1, C1QBP, METTL17, GTF3A, FBLL1, RPL27, A0A5F7Z8N6, METTL15, RRP8, EIF2A, WDR3, REXO4, NOL6, RPS19, RPL7, MCAT, NOB1, HNRNPM, NSUN5, A0A5F8AD93, NOP2, RPS11, FSAF1, F6Y2W7,
MPHOSPH10, SLX9, EXOSC3, DDX18, DIMT1, BUD23, RIOK1, DNTTIP2, A0A1D5QMI1, URB1, A0A5F7ZSP5, MRTO4, ERI3, METTL25B, F6TSW2, LSM6, RPL14, SDAD1, UTP14A, NOC2L, REXO5, FDXACB1, UTP14C, A0A5F8A474, MTERF4,
A0A5F8A835, RIOK2, EXOSC1, TSR3, FCF1, MAK16, TBL3, LOC706087, NGDN, PWP1, LSG1, TUFM, A0A1D5R8E6, AFG2A, EXOSC2, A0A1D5R9V0, ABT1, WDR36, RPS5, REXO1, PELP1, PWP2, EIF1AX, ERI1, BYSL,
TRMT112, A0A5F8A4L4, RPL26, EFL1, PAK1IP1, FASTKD2, NOA1, GEMIN4, GTPBP4, NOP16, NSUN2, DDX10, RAN, RPS15, DDX54, ZCCHC4, ZNHIT3, ERAL1, RPS21, PDCD11, METTL5, LOC698056, NGRN, RRP1B, DHX30

Identifier: GO:0042254
Synonyms: ribosome biogenesis and assembly
Parent terms: is a ribonucleoprotein complex biogenesis
Child terms with annotated genes: ribosomal subunit export from nucleus (17); rRNA processing (199); ribosome assembly (57); ribosomal large subunit biogenesis (93); ribosomal small subunit biogenesis (109)
